GO term: regulation of glucose mediated signaling pathway
Species: Mus musculus
Database: Gene Ontology annotations
Description: Any process that modulates the frequency, rate or extent of glucose mediated signaling pathway.
Identifier: GO:1902659
Synonyms: regulation of glucose mediated signalling
Parent terms: is a regulation of signal transduction
Regulates: regulates glucose mediated signaling pathway
Child terms with annotated genes: positive regulation of glucose mediated signaling pathway (3)
Aspect: biological process
Evidence codes: ISO sequence orthology

Genes annotated directly (1):
- Gck (glucokinase): involved in, ISO

Further genes annotated to more specific terms (3):
- Pih1d1 (PIH1 domain containing 1)
- Smarca4 (SWI/SNF related, matrix associated, actin dependent regulator of chromatin, subfamily a, member 4)
- Smarcb1 (SWI/SNF related BAF chromatin remodeling complex subunit B1)
